Organism: Homo sapiens
Source: Harmonizome dataset HuGE Navigator Gene-Phenotype Associations
Set type: phenotype
Association: gene-phenotype associations by automated GWAS curation
Measurement: genetic association by text-mining

Genes (30):
- CXCL8 (C-X-C motif chemokine ligand 8)
- SERPINE1 (serpin family E member 1)
- TLR4 (toll like receptor 4)
- TLR2 (toll like receptor 2)
- FCN2 (ficolin 2)
- F5 (coagulation factor V)
- IL13 (interleukin 13)
- HLA-DRB1 (major histocompatibility complex, class II, DR beta 1)
- NOS3 (nitric oxide synthase 3)
- CRP (C-reactive protein)
- FCGR2A (Fc gamma receptor IIa)
- IL1A (interleukin 1 alpha)
- IL1B (interleukin 1 beta)
- MYLK (myosin light chain kinase)
- IL12B (interleukin 12B)
- HSPA1B (heat shock protein family A (Hsp70) member 1B)
- IL10 (interleukin 10)
- MMP16 (matrix metallopeptidase 16)
- HMGB1 (high mobility group box 1)
- HLA-C (major histocompatibility complex, class I, C)
- ACE (angiotensin I converting enzyme)
- TLR1 (toll like receptor 1)
- TNF (tumor necrosis factor)
- MBL2 (mannose binding lectin 2)
- IL6 (interleukin 6)
- CD14 (CD14 molecule)
- TLR9 (toll like receptor 9)
- IL1RN (interleukin 1 receptor antagonist)
- TLR6 (toll like receptor 6)
- FCN3 (ficolin 3)

Set: Streptococcal Infections
